Iridodonesis
Homo sapiens, Human Phenotype Ontology gene annotations

Tremulousness of the iris on movement of the eye, occurring in subluxation of the lens.

Identifier: HP:0100693
Parent terms: is a Abnormality iris morphology

Genes with this phenotype in their diseases (8):
- ADAMTS17 (ADAM metallopeptidase with thrombospondin type 1 motif 17): Weill-Marchesani 4 syndrome, recessive (OMIM:613195)
- CHRDL1 (chordin like 1): isolated congenital megalocornea (OMIM:309300)
- CPAMD8 (C3 and PZP like alpha-2-macroglobulin domain containing 8): anterior segment dysgenesis 8 (OMIM:617319, 3/4)
- CYP1B1 (cytochrome P450 family 1 subfamily B member 1): Congenital glaucoma (ORPHA:98976, occasional)
- FBN1 (fibrillin 1): Weill-Marchesani syndrome 2, dominant (OMIM:608328, 1/1); Neonatal Marfan syndrome (ORPHA:284979, very frequent)
- LTBP2 (latent transforming growth factor beta binding protein 2): Congenital glaucoma (ORPHA:98976, occasional); microspherophakia and/or megalocornea, with ectopia lentis and with or without secondary glaucoma (OMIM:251750, occasional)
- MYOC (myocilin): Congenital glaucoma (ORPHA:98976, occasional)
- TEK (TEK receptor tyrosine kinase): Congenital glaucoma (ORPHA:98976, occasional)
